Transcription factor: ZNF169 (zinc finger protein 169)
Species: Homo sapiens
Database: ChEA3 tissue library, all tissues
Content: genes co-expressed with the factor in samples of this tissue

Co-expressed genes (300):
ACBD7, GFOD2, SLFN12L, NMNAT1, PSPN, CA5A, TLCD2, ZBTB8B, ZNF793, TCF23, AL049794.1, USHBP1, ZNF394, RP11-307A17.2, HCAR1, RP11-347C12.3, TMEM192, NPFFR1, RPS6KA5, TSLIG3C, PDCD6IPP2, AP4S1, CTD-2521M24.4, TRIM73, ANXA13,
ARHGAP42P4, FBXO27, ZNF713, IZUMO2, BCAS4, C2orf92, ZNF383, ZBTB8A, ZNF506, ZNF891, STRC, TPH2, KB-1980E6.2, CHST6, CFAP97D1, SAG, ZNF674, OPRD1, ZNF556, F2RL3, AC156455.2, CH17-472G23.2, NOS1, C2orf81, TMEM213,
SLC35E3, VTI1A, IL12RB1, MPV17L, METTL2B, AC009967.3, P2RX5-TAX1BP3, IDO2, FAM221A, AC083899.1, SFMBT2, MPLKIP, OLA1P3, PPHLN1, PPP5D1P, HELB, ZNF726, ZNF527, OPA3, ZNF26, MCF2L2, ZNF554, C5AR2, CYB5R5, RP11-809N15.3,
RP11-270M14.1, AP006285.1, AP006285.2, ZBTB25, RP5-961K14.2, ZNF200, OR7D2, DOCK8-AS1, RPS23P6, GABPB2, SHE, PABIR3, CNR2, SLC25A16, CYP3A43, TBXA2R, WTIP, PKD1L2, RP5-1000K24.2, ZNF70, HINFP, MORN3, HAP1, ELOCP33, ZNF843,
C15orf40, MANSC1, SFXN2, HERC2P5, LDHBP1, DDX50P1, CCDC38, TSPAN10, FAM74A4, CSAD, ZNF665, ZNF716, MTFMT, CRPPA, CHST12, AOC4P, HNRNPA1P54, NIM1K, DISP2, AL354828.2, FAAP24, HERC2P8, AC010287.1, CATSPERG, AQP6,
ZBP1, RILPL1, POLN, AC074019.2, LRRC57, SLC36A2, U2AF1L4, WDPCP, RP11-153M7.3, YWHAQP5, AL353898.1, SLC2A11, ASB18, PDE6A, BNIP3P37, AC110926.4, ZNF785, OR13I1P, SPRYD4, DAPK2, ZNF969P, GATD1, CRYBB2P1, GTF2IRD2, RP11-586D19.1,
BCL2L14, KLHL33, VENTXP4, FBXL20, AC073065.3, ZNF283, PCDHGA8, ZNHIT1, CEACAM22P, FBXO48, RP11-339B9.1, WHAMM, CTD-2547L16.3, NUGGC, GEMIN6, CCNB3P1, FUT2, ADGRD2, RDH13, LRCH3, SLC52A1, CFAP74, CTC-281F24.3, ZNF347, TOGARAM2,
CABP4, ZNF445, PCDHB1, METTL21A, ZNF8, RP11-15G8.1, CIMIP5, CMB9-22P13.1, UBXN2A, OLA1P2, XXBAC-BCX105G6.12, LRRC74B, RP11-566K19.12, RP11-286N22.8, ZNF774, RP11-804M7.1, SLC9A4, DPRXP4, LINC02210, C4orf36, CRX, ZNF382, TCEANC2, CCDC122, LYPD5,
LRRC36, KCNA7, PCDHA4, XPNPEP3, TMPRSS11BNL, PAAF1, ORC4, DRC8, KLRD1, ZNF850, PDE1B, ZNF557, KCNMB1, RP11-44F14.1, RP11-229P13.2, C1orf167, GVQW1, SMIM31, STPG1, ZNF500, ATP1A4, ZNF101, DMC1, NCMAP, FOXL2NB,
TMEM116, HSP90AB7P, RP11-1348G14.1, RP11-169L17.3, RPP14, TIPE3, PEX26, PLEKHD1, FTLP10, CTD-2245F17.3, AP005901.1, ZNF791, MOGAT3, TSLIG1, TMUB2, RP11-208P4.1, RP11-551L14.4, KCNJ5, ZDHHC24, TRIM72, RP11-252A24.2, ABHD1, SPIRE2, WDR97, PGBD4,
GK5, ZSWIM7, RP11-1016B18.1, TMEM105, POLR2J3, RP3-499B10.3, KIAA2012, SUZ12P1, LDHC, RP11-2I17.1, BNIP3P28, CATIP, KCNG4, OPHN1, STMND1, AC016712.1, ZNF99, AS3MT, RP11-515E23.1, ADAMTSL3, CATSPERB, DUSP28, CHRNA7, ATP6V0A2, KCP,
PCDHA9, FRG1HP, CYSLTR1, ZKSCAN3, SYNE4, BTBD7P1, GRAMD4P3, SPC25, ACOT11, TMEM266, MYCBPAP, SH2D3A, GPALPP1, PDE4C, SHISAL2A, PCDHB13, PTGES3L, INPP5B, CMC2, L2HGDH, SLC29A4, KIF6, SLC26A8, CFAP92, MRPS17P1
